Organism: Homo sapiens
Source: Harmonizome dataset GO Biological Process Annotations 2023
Set type: biological process
Association: gene-biological process associations from curated gene annotations
Measurement: association by literature curation

Genes (7):
- DNAJC6 (DnaJ heat shock protein family (Hsp40) member C6)
- GAK (cyclin G associated kinase)
- HSPA8 (heat shock protein family A (Hsp70) member 8)
- SH3GL1 (SH3 domain containing GRB2 like 1, endophilin A2)
- SH3GL2 (SH3 domain containing GRB2 like 2, endophilin A1)
- SH3GL3 (SH3 domain containing GRB2 like 3, endophilin A3)
- SYNJ1 (synaptojanin 1)

Gene list: clathrin coat disassembly
The disaggregation of a clathrin coat into its constituent components; results in stripping or removing the clathrin coat from clathrin-coated vesicles (CCV) before fusing with their targets. CVVs transport cargo from plasma membrane and trans-Golgi to the endosomal system. (Gene Ontology, GO_0072318)
Link: http://amigo.geneontology.org/amigo/term/GO_0072318
